# Warburg micro syndrome 3

Organism: Mus musculus
Source: Rat Genome Database disease ontology annotations
Evidence codes: IAGP association of genotype and phenotype; ISO sequence orthology

A Warburg micro syndrome that has material basis in autosomal recessive inheritance of homozygous or compound heterozygous mutation in the RAB18 gene on chromosome 10p12.

Genes annotated directly (1):
- Rab18 (RAB18, member RAS oncogene family): IAGP from MouseDO; ISO from OMIM; ISO from ClinVar PMID:21473985

Identifier: DOID:0110718
Synonyms: MICRO SYNDROME 3; WARBM3
Parent terms: is a Warburg micro syndrome
